Organism: Nakaseomyces glabratus CBS 138
Source: Gene Ontology annotations
Aspect: molecular function
Evidence codes: IEA electronic annotation

Genes annotated directly (1):
- HST1 (HST1): enables, IEA

GO term: histone H3K9 deacetylase activity, NAD-dependent
Catalysis of the reaction: histone H3 N6-acetyl-L-lysine (position 9) + NAD+ + H2O = histone H3 L-lysine (position 9) + 2''-O-acetyl-ADP-D-ribose + nicotinamide. This reaction transfers an acetyl group attached to a lysine residue in H3K9 to NAD, producing nicotinamide.
Identifier: GO:0046969
Synonyms: NAD-dependent H3-K9 histone deacetylase activity; NAD-dependent histone deacetylase activity (H3-K9 specific); NAD-dependent histone H3K9 deacetylase activity
Parent terms: is a histone deacetylase activity, NAD-dependent; is a histone H3K deacetylase activity
